glutamine biosynthetic process (GO:0006542)
Homo sapiens, miEAA, GO Annotations indirect mature

microRNAs (211):
hsa-miR-29a-3p, hsa-miR-940, hsa-miR-4257, hsa-miR-204-3p, hsa-miR-17-5p, hsa-miR-30b-3p, hsa-miR-6878-5p, hsa-miR-1301-3p, hsa-miR-1273h-5p, hsa-miR-4511, hsa-miR-888-5p, hsa-miR-4433a-3p, hsa-miR-4772-5p, hsa-miR-378h, hsa-miR-6780a-5p, hsa-miR-1910-3p, hsa-miR-8073, hsa-miR-296-3p, hsa-miR-4757-5p, hsa-miR-186-3p, hsa-let-7f-5p, hsa-miR-455-3p, hsa-miR-6731-5p, hsa-miR-6785-5p, hsa-miR-30c-1-3p,
hsa-miR-4725-3p, hsa-miR-3689c, hsa-miR-3689b-3p, hsa-miR-4418, hsa-miR-520b-3p, hsa-miR-378b, hsa-miR-186-5p, hsa-miR-520g-3p, hsa-miR-642a-5p, hsa-miR-4722-3p, hsa-miR-4793-5p, hsa-miR-3176, hsa-miR-515-5p, hsa-miR-185-5p, hsa-miR-7160-5p, hsa-miR-2114-3p, hsa-let-7e-5p, hsa-miR-6747-3p, hsa-miR-504-3p, hsa-miR-302d-3p, hsa-miR-4683, hsa-miR-653-3p, hsa-miR-3198, hsa-miR-5695, hsa-miR-4716-3p,
hsa-miR-8085, hsa-miR-520a-3p, hsa-miR-744-3p, hsa-miR-4646-5p, hsa-miR-122-5p, hsa-miR-4534, hsa-miR-519d-5p, hsa-miR-3929, hsa-miR-4660, hsa-miR-4768-5p, hsa-miR-485-5p, hsa-miR-1298-3p, hsa-miR-298, hsa-miR-4481, hsa-miR-4769-5p, hsa-miR-149-3p, hsa-miR-4659b-3p, hsa-miR-1184, hsa-miR-571, hsa-miR-6893-5p, hsa-miR-6086, hsa-miR-519e-5p, hsa-miR-4693-5p, hsa-miR-7856-5p, hsa-miR-6884-5p,
hsa-miR-5047, hsa-miR-650, hsa-miR-6883-5p, hsa-miR-6511a-5p, hsa-miR-6878-3p, hsa-miR-6892-3p, hsa-miR-1976, hsa-miR-378f, hsa-miR-519d-3p, hsa-miR-6807-5p, hsa-miR-6845-3p, hsa-miR-4324, hsa-miR-1911-5p, hsa-miR-520c-3p, hsa-miR-3190-5p, hsa-miR-625-5p, hsa-miR-4653-3p, hsa-miR-6778-3p, hsa-miR-660-3p, hsa-miR-520e-3p, hsa-miR-3689a-3p, hsa-miR-4318, hsa-miR-3185, hsa-miR-1279, hsa-miR-3612,
hsa-miR-495-5p, hsa-miR-6799-5p, hsa-miR-4728-5p, hsa-miR-5193, hsa-miR-125a-3p, hsa-miR-377-5p, hsa-miR-4420, hsa-miR-6833-3p, hsa-miR-181b-3p, hsa-miR-373-3p, hsa-miR-5187-5p, hsa-miR-4659a-3p, hsa-miR-6088, hsa-miR-181b-2-3p, hsa-miR-4654, hsa-miR-6890-3p, hsa-miR-486-3p, hsa-miR-196a-5p, hsa-miR-6794-5p, hsa-miR-6798-5p, hsa-miR-520h, hsa-miR-136-5p, hsa-miR-4312, hsa-miR-378i, hsa-miR-6499-3p,
hsa-miR-6779-5p, hsa-miR-6788-5p, hsa-miR-4478, hsa-miR-1915-3p, hsa-miR-1278, hsa-miR-6728-5p, hsa-miR-149-5p, hsa-miR-4770, hsa-miR-549a-3p, hsa-miR-20a-5p, hsa-miR-6873-3p, hsa-miR-129-5p, hsa-let-7a-5p, hsa-miR-302a-3p, hsa-miR-4745-5p, hsa-miR-4309, hsa-miR-320a-3p, hsa-miR-6809-3p, hsa-miR-302e, hsa-miR-106b-5p, hsa-miR-4722-5p, hsa-miR-6771-3p, hsa-miR-30c-2-3p, hsa-miR-877-3p, hsa-miR-615-3p,
hsa-miR-93-5p, hsa-miR-6764-5p, hsa-miR-6727-3p, hsa-miR-4768-3p, hsa-miR-2276-5p, hsa-miR-3922-3p, hsa-miR-320b, hsa-miR-520d-3p, hsa-miR-6516-5p, hsa-miR-5006-3p, hsa-miR-212-5p, hsa-miR-7106-5p, hsa-miR-8055, hsa-miR-937-3p, hsa-miR-150-5p, hsa-miR-383-5p, hsa-miR-106a-5p, hsa-miR-544b, hsa-miR-548s, hsa-miR-526b-3p, hsa-miR-378d, hsa-miR-372-3p, hsa-miR-183-5p, hsa-miR-665, hsa-miR-4649-3p,
hsa-miR-3192-5p, hsa-miR-6875-3p, hsa-miR-423-5p, hsa-miR-6849-3p, hsa-miR-6744-3p, hsa-miR-4271, hsa-miR-371a-5p, hsa-miR-877-5p, hsa-miR-484, hsa-miR-4446-5p, hsa-miR-378c, hsa-miR-24-3p, hsa-miR-892a, hsa-miR-302b-3p, hsa-miR-378e, hsa-miR-1200, hsa-miR-6780b-5p, hsa-miR-378a-3p, hsa-miR-4314, hsa-miR-8082, hsa-miR-20b-5p, hsa-miR-2467-3p, hsa-miR-509-5p, hsa-miR-4708-5p, hsa-miR-6805-5p,
hsa-miR-512-3p, hsa-miR-143-3p, hsa-miR-221-5p, hsa-miR-6514-5p, hsa-miR-4755-5p, hsa-miR-302c-3p, hsa-miR-6808-5p, hsa-miR-422a, hsa-miR-3926, hsa-miR-1827, hsa-miR-509-3-5p
